abolished invertase activity
Schizosaccharomyces pombe, PomBase single-locus phenotype annotations

A molecular function phenotype in which invertase activity (beta-fructofuranosidase activity) is absent.

Identifier: FYPO:0007673
Synonyms: abolished beta-fructofuranosidase activity; invertase activity abolished
Parent terms: is a abnormal invertase activity

Genes whose perturbation gives this phenotype (1):
- inv1 (external invertase, beta-fructofuranosidase Inv1): inv1::ura4+ (disruption, Null, Enzyme assay data) PMID:9535817
